Relations of Homo sapiens HELZ in curated interaction databases, through Pathway Commons

HELZ interacts with ABTB2 (BioGRID) [PMID 33961781]; AGBL4 (BioGRID) [PMID 33961781]; AGO1 (BioGRID) [PMID 29395067]; AGO2 (BioGRID) [PMID 29395067]; AGO3 (BioGRID) [PMID 29395067]; AHCY (IntAct) [PMID 28877994]; AKAP1 (BioGRID) [PMID 33961781, 34079125]; ALG13 (BioGRID) [PMID 29395067]; ANGPTL7 (BioGRID) [PMID 33961781]; ANKRD17 (BioGRID) [PMID 29395067]; APOBEC3D (BioGRID) [PMID 33961781]; ARHGAP18 (BioGRID) [PMID 35271311]; ARID3A (IntAct/BioGRID) [PMID 27173435]; ARID3B (IntAct/BioGRID) [PMID 27173435]; ATXN2 (BioGRID) [PMID 29395067]; B4GALT2 (BioGRID) [PMID 33961781]; BCAT1 (IntAct/BioGRID) [PMID 26186194, 28514442, 33961781]; BMI1 (BioGRID) [PMID 24457600]; C15orf39 (IntAct/BioGRID) [PMID 27173435]; C9orf163 (BioGRID) [PMID 33961781]; CCNF (BioGRID) [PMID 36114006]; CCNJL (BioGRID) [PMID 26186194]; CCT8L2 (BioGRID) [PMID 33961781]; CDIN1 (BioGRID) [PMID 33961781]; CELA1 (IntAct/BioGRID) [PMID 28514442, 33961781].
HELZ interacts with CELA3A (IntAct/BioGRID) [PMID 28514442, 33961781]; CELF1 (BioGRID) [PMID 29395067]; CEP85 (BioGRID) [PMID 29395067]; CFTR (IntAct) [PMID 36012204]; CHIA (BioGRID) [PMID 26186194, 33961781]; CIAO2A (BioGRID) [PMID 33961781]; CLASRP (IntAct/BioGRID) [PMID 28514442, 33961781]; CLTC (IntAct/BioGRID) [PMID 26496610]; CNOT1 (BioGRID) [PMID 29395067]; CNOT10 (BioGRID) [PMID 29395067]; CNOT11 (BioGRID) [PMID 29395067]; CNOT2 (BioGRID) [PMID 29395067]; CNOT3 (BioGRID) [PMID 29395067]; CNOT6L (BioGRID) [PMID 29395067]; CNOT7 (BioGRID) [PMID 29395067]; CNOT8 (BioGRID) [PMID 29395067]; CNOT9 (BioGRID) [PMID 29395067]; CPEB1 (IntAct/BioGRID) [PMID 35140242]; CPEB4 (BioGRID) [PMID 29395067]; CREBBP (IntAct/BioGRID) [PMID 27173435]; CRYBB3 (BioGRID) [PMID 33961781]; CRYBG2 (BioGRID) [PMID 33961781]; CTBP1 (IntAct/BioGRID) [PMID 27173435]; CTBP2 (IntAct/BioGRID) [PMID 27173435]; CTDP1 (IntAct/BioGRID) [PMID 31240132].
HELZ interacts with CTTN (IntAct) [PMID 28877994]; D2HGDH (BioGRID) [PMID 33961781]; DAZL (BioGRID) [PMID 29395067]; DCAF4 (BioGRID) [PMID 37689310]; DCP1A (BioGRID) [PMID 29395067]; DCP1B (BioGRID) [PMID 29395067]; DCP2 (BioGRID) [PMID 29395067]; DDX6 (BioGRID) [PMID 29395067]; DHFR (BioGRID) [PMID 33961781]; DUSP16 (BioGRID) [PMID 33961781]; DUSP18 (IntAct/BioGRID) [PMID 27880917]; EBF3 (IntAct/BioGRID) [PMID 27173435]; ECSIT (IntAct/BioGRID) [PMID 27173435]; EDC3 (BioGRID) [PMID 29395067]; EDC4 (BioGRID) [PMID 29395067]; EEF1AKMT3 (BioGRID) [PMID 33961781]; EGLN3 (BioGRID) [PMID 26972000]; EIF4ENIF1 (IntAct/BioGRID) [PMID 27173435, 29395067]; ELAVL1 (BioGRID) [PMID 19322201]; ERF (IntAct/BioGRID) [PMID 27173435]; ERGIC1 (BioGRID) [PMID 34079125]; ESR1 (IntAct/BioGRID) [PMID 31527615]; ESRP1 (IntAct/BioGRID) [PMID 28514442, 33961781]; EYA2 (IntAct/BioGRID) [PMID 27880917]; EYA4 (BioGRID) [PMID 27432908].
HELZ interacts with F12 (BioGRID) [PMID 33961781]; FAM120C (BioGRID) [PMID 29395067]; FAM98A (BioGRID) [PMID 29395067]; FBRS (IntAct/BioGRID) [PMID 27173435]; FBXL19 (IntAct/BioGRID) [PMID 27173435]; FBXL9P (BioGRID) [PMID 33961781]; FBXW11 (BioGRID) [PMID 25515538]; FHIP1A (IntAct) [PMID 34882091]; FUBP3 (BioGRID) [PMID 29395067]; FXR1 (BioGRID) [PMID 29395067]; FXR2 (BioGRID) [PMID 29395067]; G3BP1 (BioGRID) [PMID 26777405, 29395067]; GAN (BioGRID) [PMID 26460568]; GARRE1 (BioGRID) [PMID 29395067]; GNB2 (BioGRID) [PMID 37689310]; GRB2 (IntAct/BioGRID) [PMID 20936779, 21988832]; GUSBP5 (BioGRID) [PMID 33961781]; HAPSTR1 (BioGRID) [PMID 33660365]; HCFC2 (IntAct/BioGRID) [PMID 28514442, 33961781]; HNRNPLL (BioGRID) [PMID 33961781]; HSCB (IntAct) [PMID 24606901]; HSD3B7 (BioGRID) [PMID 34079125]; HSF1 (BioGRID) [PMID 36339263]; HSPB8 (BioGRID) [PMID 33961781]; IFI16 (IntAct/BioGRID) [PMID 25665578].
HELZ interacts with IFT70B (BioGRID) [PMID 33961781]; IGF2BP1 (BioGRID) [PMID 29395067]; IGF2BP2 (BioGRID) [PMID 29395067]; KCNK3 (IntAct) [PMID 36012204]; KIAA1671 (IntAct/BioGRID) [PMID 27173435]; KIF14 (BioGRID) [PMID 31586073]; KIF20A (BioGRID) [PMID 31586073]; KLHL10 (BioGRID) [PMID 33961781]; KLHL20 (IntAct/BioGRID) [PMID 26186194, 28514442, 33961781]; KRT8 (BioGRID) [PMID 34079125]; KRTAP19-7 (BioGRID) [PMID 33961781]; L3HYPDH (BioGRID) [PMID 33961781]; LARP4 (BioGRID) [PMID 29395067]; LARP4B (BioGRID) [PMID 29395067]; LGALS3BP (BioGRID) [PMID 29395067]; LIN28A (BioGRID) [PMID 33961781]; LOXL4 (BioGRID) [PMID 33961781]; LSM14A (BioGRID) [PMID 29395067]; LY6G5B (BioGRID) [PMID 33961781]; LZTS2 (BioGRID) [PMID 29395067]; MAGED1 (BioGRID) [PMID 29395067]; MARF1 (IntAct/BioGRID) [PMID 27173435, 29395067]; MEX3B (BioGRID) [PMID 29395067]; MKRN1 (BioGRID) [PMID 31640799]; MKRN2 (BioGRID) [PMID 29395067].
HELZ interacts with MKRN3 (BioGRID) [PMID 32460013]; MLST8 (BioGRID) [PMID 33961781]; MOV10 (BioGRID) [PMID 29395067]; MTM1 (BioGRID) [PMID 28675297]; MYC (BioGRID) [PMID 21150319]; NAA40 (BioGRID) [PMID 33916271]; NAPA (IntAct) [PMID 28877994]; NAPG (IntAct) [PMID 28877994]; NBEAL2 (IntAct) [PMID 29187380]; NEIL1 (BioGRID) [PMID 33961781]; NISCH (IntAct/BioGRID) [PMID 27173435]; NPAS1 (BioGRID) [PMID 33961781]; NR2C2 (BioGRID) [PMID 30463901]; NSUN5P1 (BioGRID) [PMID 33961781]; NUFIP2 (BioGRID) [PMID 29395067]; NUP155 (BioGRID) [PMID 34079125]; NUP35 (BioGRID) [PMID 32344865]; NUP42 (BioGRID) [PMID 33961781]; NUP50 (IntAct/BioGRID) [PMID 27173435]; NXF1 (BioGRID) [PMID 22658674]; NXF2 (IntAct/BioGRID) [PMID 28514442, 33961781]; NXF2B (IntAct/BioGRID) [PMID 28514442, 33961781]; OTUD4 (BioGRID) [PMID 29395067]; P4HA1 (BioGRID) [PMID 33961781]; PABPC1 (BioGRID) [PMID 29395067].
HELZ interacts with PABPC4 (BioGRID) [PMID 29395067]; PABPC5 (BioGRID) [PMID 33961781]; PAIP1 (BioGRID) [PMID 29395067]; PAIP2 (BioGRID) [PMID 29395067]; PAN2 (IntAct/BioGRID) [PMID 27173435]; PAN3 (IntAct/BioGRID) [PMID 27173435, 29395067]; PATL1 (BioGRID) [PMID 29395067]; PCGF3 (IntAct/BioGRID) [PMID 27173435]; PCGF5 (IntAct/BioGRID) [PMID 27173435]; PHGDH (IntAct) [PMID 28877994]; PHIP (BioGRID) [PMID 31753913]; PIGT (IntAct/BioGRID) [PMID 28514442, 33961781]; PLEKHA4 (BioGRID) [PMID 31091453]; PLEKHA7 (IntAct) [PMID 28877994]; PLEKHG7 (BioGRID) [PMID 33961781]; POLR2C (BioGRID) [PMID 34079125]; POM121 (IntAct/BioGRID) [PMID 27173435]; POM121C (IntAct/BioGRID) [PMID 27173435]; PPP4R1L (BioGRID) [PMID 33961781]; PRKAG3 (BioGRID) [PMID 33961781]; PRKN (BioGRID) [PMID 35509820]; PRRC2A (BioGRID) [PMID 29395067]; PRRC2B (BioGRID) [PMID 29395067]; PRRC2C (BioGRID) [PMID 29395067]; PUM1 (BioGRID) [PMID 29395067].
HELZ interacts with PUM2 (BioGRID) [PMID 29395067]; PURG (BioGRID) [PMID 33961781]; PXN (BioGRID) [PMID 34079125]; R3HDM1 (BioGRID) [PMID 29395067]; R3HDM2 (BioGRID) [PMID 29395067]; RACK1 (IntAct/BioGRID) [PMID 26186194, 28514442, 33961781, 35271311]; RB1 (IntAct/BioGRID) [PMID 27173435]; RBFOX2 (IntAct/BioGRID) [PMID 26186194, 28514442, 33961781]; RBL1 (IntAct/BioGRID) [PMID 27173435]; RBM47 (BioGRID) [PMID 29395067, 33961781]; RBM4B (BioGRID) [PMID 33961781]; RBMS1 (BioGRID) [PMID 29395067]; RBMS2 (BioGRID) [PMID 33961781]; RC3H1 (BioGRID) [PMID 29395067, 30209976]; RC3H2 (BioGRID) [PMID 29395067, 30209976]; RCBTB1 (BioGRID) [PMID 26186194]; RNF113A (BioGRID) [PMID 35819319]; RNF2 (IntAct/BioGRID) [PMID 27173435]; RNF214 (BioGRID) [PMID 29395067]; RNF43 (BioGRID) [PMID 34702444]; RPN1 (IntAct) [PMID 28877994]; RPRD1B (IntAct) [PMID 28877994]; RPS20 (BioGRID) [PMID 34079125]; RPSA (IntAct) [PMID 28877994]; RPTOR (BioGRID) [PMID 25940091].
HELZ interacts with RRBP1 (IntAct) [PMID 28877994]; RSPRY1 (IntAct) [PMID 28877994]; RUFY1 (BioGRID) [PMID 36282215]; SAFB (IntAct) [PMID 28877994]; SAMD4B (BioGRID) [PMID 29395067]; SAV1 (IntAct/BioGRID) [PMID 24255178]; SDC4 (IntAct) [PMID 28877994]; SEC13 (IntAct) [PMID 28877994]; SEC16A (IntAct/BioGRID) [PMID 26496610, 29395067]; SEC23A (IntAct) [PMID 28877994]; SEC23B (IntAct) [PMID 28877994]; SEC24C (IntAct) [PMID 28877994]; SEH1L (IntAct) [PMID 28877994]; SEMA7A (IntAct) [PMID 28877994]; SEPHS1 (IntAct) [PMID 28877994]; SEPTIN2 (IntAct) [PMID 28877994]; SEPTIN7 (IntAct) [PMID 28877994]; SERBP1 (BioGRID) [PMID 34079125]; SERPINH1 (IntAct) [PMID 28877994]; SET (IntAct) [PMID 28877994]; SETD1A (IntAct) [PMID 28877994]; SF1 (IntAct) [PMID 28877994]; SF3B3 (BioGRID) [PMID 33961781]; SFPQ (IntAct) [PMID 28877994]; SGF29 (IntAct) [PMID 28877994].
HELZ interacts with SGTA (IntAct) [PMID 28877994]; SH3GL1 (IntAct) [PMID 28877994]; SH3KBP1 (IntAct) [PMID 28877994]; SH3YL1 (BioGRID) [PMID 12615363]; SHARPIN (BioGRID) [PMID 33961781]; SHKBP1 (IntAct) [PMID 28877994]; SIPA1L3 (IntAct) [PMID 28877994]; SIRT7 (BioGRID) [PMID 22586326]; SLBP (IntAct) [PMID 28877994]; SLC25A48 (BioGRID) [PMID 33961781]; SLFN11 (BioGRID) [PMID 33536335]; SMAP2 (BioGRID) [PMID 29395067]; SMG7 (BioGRID) [PMID 29395067]; SMN1 (IntAct) [PMID 28877994]; SMN2 (IntAct) [PMID 28877994]; SMTN (IntAct) [PMID 28877994]; SMYD3 (BIND/BioGRID) [PMID 15235609]; SNRNP70 (IntAct) [PMID 28877994]; SNW1 (IntAct) [PMID 28877994]; SNX9 (IntAct) [PMID 28877994]; SOHLH1 (BioGRID) [PMID 33961781]; SORBS1 (IntAct) [PMID 28877994]; SORBS2 (IntAct) [PMID 28877994]; SOWAHA (IntAct/BioGRID) [PMID 27173435]; SOX2 (BioGRID) [PMID 34732716].
HELZ interacts with SPINT1 (IntAct) [PMID 28877994]; SPTAN1 (IntAct) [PMID 28877994]; SPTBN1 (IntAct) [PMID 28877994]; SQSTM1 (IntAct) [PMID 28877994]; SRC (IntAct) [PMID 28877994]; SRRM2 (IntAct) [PMID 28877994]; SRRT (IntAct) [PMID 28877994]; SSR1 (IntAct) [PMID 28877994]; STAT5A (BioGRID) [PMID 21988832]; STAU1 (BioGRID) [PMID 36232890]; STOML2 (IntAct) [PMID 28877994]; STON2 (IntAct) [PMID 28877994]; SULT1C4 (BioGRID) [PMID 33961781]; SUMO3 (IntAct) [PMID 17000644]; SWSAP1 (BioGRID) [PMID 33961781]; SYNE3 (BioGRID) [PMID 34079125]; TARDBP (BioGRID) [PMID 20020773]; TDRD3 (BioGRID) [PMID 29395067]; THSD4 (IntAct/BioGRID) [PMID 28514442, 33961781]; TLE2 (BioGRID) [PMID 37689310]; TLE3 (BioGRID) [PMID 37689310]; TNIP2 (BioGRID) [PMID 27609421]; TNRC6A (BioGRID) [PMID 29395067]; TNRC6B (BioGRID) [PMID 29395067]; TNRC6C (BioGRID) [PMID 29395067].
HELZ interacts with TNXB (BioGRID) [PMID 33961781]; TOP3B (BioGRID) [PMID 29395067, 34709727]; TRIM24 (BioGRID) [PMID 35803934]; TRMT61A (BioGRID) [PMID 33961781]; TRMU (BioGRID) [PMID 33961781]; TRNAU1AP (BioGRID) [PMID 33961781]; TUBG1 (BioGRID) [PMID 23443559]; TUT4 (BioGRID) [PMID 29395067]; UBAP2L (BioGRID) [PMID 29395067]; UBXN6 (BioGRID) [PMID 33961781]; UNK (BioGRID) [PMID 29395067]; UPF1 (BioGRID) [PMID 29395067]; USP10 (BioGRID) [PMID 29395067]; USP53 (BioGRID) [PMID 35654790]; VIRMA (BioGRID) [PMID 29507755]; WDR90 (BioGRID) [PMID 33961781]; WRAP53 (BioGRID) [PMID 33961781]; XRN1 (BioGRID) [PMID 29395067]; YTHDF1 (BioGRID) [PMID 29395067]; YTHDF2 (BioGRID) [PMID 29395067]; YTHDF3 (BioGRID) [PMID 29395067]; YWHAG (IntAct/BioGRID) [PMID 36931259]; ZC3H7A (BioGRID) [PMID 29395067, 30995489]; ZC3HAV1 (BioGRID) [PMID 29395067]; ZCCHC2 (BioGRID) [PMID 29395067].
HELZ interacts with ZFP36 (BioGRID) [PMID 29395067]; ZRANB1 (BioGRID) [PMID 33853758]; ZYX (BioGRID) [PMID 34079125].